GO term: ficolin-1-rich granule lumen
Species: Homo sapiens
Database: Gene Ontology annotations
Description: Any membrane-enclosed lumen that is part of a ficolin-1-rich granule.
Identifier: GO:1904813
Synonyms: ficolin-1-rich granule membrane-enclosed lumen; membrane-enclosed lumen of ficolin-1 rich granule; membrane-enclosed lumen of ficolin-1-rich granule
Parent terms: is a intracellular organelle lumen; part of ficolin-1-rich granule
Aspect: cellular component
Evidence codes: IEA electronic annotation; TAS traceable author statement

Genes annotated directly (1):
- HSP90AB3P (heat shock protein 90 alpha family class B member 3, pseudogene): located in, IEA

Genes annotated directly: located in, TAS (118):
A1BG, ACLY, ACTR10, ACTR1B, ACTR2, AGL, ALAD, ALDOA, ALDOC, ALOX5, AMPD3, APAF1, APEH, ARPC5, ARSB, ASAH1, ATG7, BIN2, C1orf35, CAB39, CALML5, CAND1, CANT1, CAPN1, CAT,
CCT8, CDA, CDK13, CFD, COMMD3, COMMD9, COTL1, CRISPLD2, CSNK2B, CST3, CSTB, CTSB, CTSD, CTSH, CTSS, CTSZ, DBNL, DDX3X, DERA, DYNLT1, EEF1A1, EEF2, FCN1, FGL2, FTH1,
GLB1, GMFG, GNS, GPI, GSDMD, GSN, GSTP1, GUSB, GYG1, HBB, HK3, HMGB1, HUWE1, IDH1, ILF2, IMPDH1, IMPDH2, JUP, KCMF1, KPNB1, KRT1, LRG1, LTA4H, MAPK1, MAPK14,
MIF, MMP9, MNDA, MVP, NME2, OSTF1, PAFAH1B2, PDAP1, PFKL, PGAM1, PGM1, PGM2, PKM, PLEKHO2, PNP, PPIA, PPIE, PRDX4, PRG2, PSMA2, PSMA5, PSMB1, PSMB7, PSMC2, PSMC3,
PSMD11, PSMD12, PSMD13, PSMD14, PSMD2, PSMD3, PSMD6, PSMD7, PYGL, QPCT, SERPINA1, SRP14, TIMP2, TNFAIP6, VCL, VCP, XRCC6, YPEL5

Genes annotated directly: located in, TAS; IEA (6):
HSPA6, HSPA8, HSP90AB1, HSPA1A, HSP90AA1, HSPA1B
